DICHLOROPHEN
Homo sapiens, DGIdb

Targets (18):
- RXRA (retinoid X receptor alpha): DTC
- TP53 (tumor protein p53): DTC
- HPGD (15-hydroxyprostaglandin dehydrogenase): DTC
- PPARG (peroxisome proliferator activated receptor gamma): DTC
- RAPGEF4 (Rap guanine nucleotide exchange factor 4): DTC
- NR1H4 (nuclear receptor subfamily 1 group H member 4): DTC
- TSHR (thyroid stimulating hormone receptor): DTC
- HSP90AA1 (heat shock protein 90 alpha family class A member 1): DTC
- KCNH2 (potassium voltage-gated channel subfamily H member 2): DTC
- AR (androgen receptor): DTC
- ALOX15 (arachidonate 15-lipoxygenase): DTC
- PPARD (peroxisome proliferator activated receptor delta): DTC
- NFE2L2 (NFE2 like bZIP transcription factor 2): DTC
- RORC (RAR related orphan receptor C): DTC
- IDH1 (isocitrate dehydrogenase (NADP(+)) 1): DTC
- GMNN (geminin DNA replication inhibitor): DTC
- ESR1 (estrogen receptor 1): DTC
- MAPT (microtubule associated protein tau): DTC
